MG2+
Homo sapiens, Harmonizome dataset DGIdb Drug Targets 2026

Link: https://dgidb.org/results?searchType=drug&searchTerms=MG2+
Set type: drug
Association: protein-drug associations by data aggregation and curation
Measurement: association by data aggregation

Genes (13):
KCNJ12 KCNJ14 TRPM6 TRPV5 RYR3 TRPV6 RYR2 KCNJ4 RYR1 GRIN2D GRIN2C GRIN2A GRIN2B
